# NONMMUG003815

Organism: Mus musculus
Source: miEAA, NPInter precursor

microRNAs (2):
mmu-mir-145a, mmu-mir-29a
